Set: Stomach Male 30-39
Species: Homo sapiens
Database: Enrichr library GTEx Tissues V8 2023
Set type: genes expressed above or below average in a tissue or tissue sample
Resource: https://gtexportal.org/home/

Up-regulated or higher (100):
- FRMD1 (FERM domain containing 1)
- ATP4A (ATPase H+/K+ transporting subunit alpha)
- AGR2 (anterior gradient 2, protein disulphide isomerase family member)
- CYSTM1 (cysteine rich transmembrane module containing 1)
- PGA5 (pepsinogen A5)
- GALE (UDP-galactose-4-epimerase)
- ESRRB (estrogen related receptor beta)
- CHIA (chitinase acidic)
- TMED6 (transmembrane p24 trafficking protein 6)
- CST11 (cystatin 11)
- PGA3 (pepsinogen A3)
- CCKBR (cholecystokinin B receptor)
- AKR7A3 (aldo-keto reductase family 7 member A3)
- DAZ1 (deleted in azoospermia 1)
- ARL14 (ARF like GTPase 14)
- SLC9A4 (solute carrier family 9 member A4)
- GKN2 (gastrokine 2)
- ANXA10 (annexin A10)
- SLC9A2 (solute carrier family 9 member A2)
- TRIM50 (tripartite motif containing 50)
- GCNT4 (glucosaminyl (N-acetyl) transferase 4)
- PGA4 (pepsinogen A4)
- RFLNA (refilin A)
- MUC1 (mucin 1, cell surface associated)
- GPR155 (G protein-coupled receptor 155)
- EPN3 (epsin 3)
- CTSE (cathepsin E)
- MUC6 (mucin 6, oligomeric mucus/gel-forming (gene/pseudogene))
- CLIC6 (CLIC family member 6)
- MYRF (myelin regulatory factor)
- TFF2 (trefoil factor 2)
- LIPH (lipase H)
- P2RY14 (purinergic receptor P2Y14)
- C9orf152 (chromosome 9 open reading frame 152)
- AMACR (alpha-methylacyl-CoA racemase)
- RFX6 (regulatory factor X6)
- BARX1 (BARX homeobox 1)
- RASSF6 (Ras association domain family member 6)
- MCIDAS (multiciliate differentiation and DNA synthesis associated cell cycle protein)
- KCNE2 (potassium voltage-gated channel subfamily E regulatory subunit 2)
- CAPN8 (calpain 8)
- CYP2S1 (cytochrome P450 family 2 subfamily S member 1)
- S100P (S100 calcium binding protein P)
- FOXA3 (forkhead box A3)
- PSCA (prostate stem cell antigen)
- OSBPL7 (oxysterol binding protein like 7)
- CXCL17 (C-X-C motif chemokine ligand 17)
- TOX3 (TOX high mobility group box family member 3)
- TPCN2 (two pore segment channel 2)
- VWA2 (von Willebrand factor A domain containing 2)
- FMO5 (flavin containing dimethylaniline monoxygenase 5)
- DGKD (diacylglycerol kinase delta)
- PXMP2 (peroxisomal membrane protein 2)
- VSIG2 (V-set and immunoglobulin domain containing 2)
- MYH13 (myosin heavy chain 13)
- CLDN18 (claudin 18)
- TRIM73 (tripartite motif containing 73)
- FUT1 (fucosyltransferase 1 (H blood group))
- DAZ4 (deleted in azoospermia 4)
- SLC26A9 (solute carrier family 26 member 9)
- GPRC5C (G protein-coupled receptor class C group 5 member C)
- MUC5AC (mucin 5AC, oligomeric mucus/gel-forming)
- TMEM92 (transmembrane protein 92)
- TFF1 (trefoil factor 1)
- PIK3C2G (phosphatidylinositol-4-phosphate 3-kinase catalytic subunit type 2 gamma)
- PALM3 (paralemmin 3)
- CAPN13 (calpain 13)
- ESRRG (estrogen related receptor gamma)
- SULT1C2 (sulfotransferase family 1C member 2)
- TRIM74 (tripartite motif containing 74)
- ADAM28 (ADAM metallopeptidase domain 28)
- PDILT (protein disulfide isomerase like, testis expressed)
- VSIG1 (V-set and immunoglobulin domain containing 1)
- CAPN9 (calpain 9)
- ZFPM1 (zinc finger protein, FOG family member 1)
- A4GNT (alpha-1,4-N-acetylglucosaminyltransferase)
- XYLT2 (xylosyltransferase 2)
- AKR7L (aldo-keto reductase family 7 like (gene/pseudogene))
- SLC4A2 (solute carrier family 4 member 2)
- GKN1 (gastrokine 1)
- PTGDR2 (prostaglandin D2 receptor 2)
- GHRL (ghrelin and obestatin prepropeptide)
- ATP4B (ATPase H+/K+ transporting subunit beta)
- SLC60A1 (solute carrier family 60 member 1)
- FOXA2 (forkhead box A2)
- FOXQ1 (forkhead box Q1)
- FER1L6 (fer-1 like family member 6)
- SLC9A1 (solute carrier family 9 member A1)
- NBPF12 (NBPF member 12)
- TMEM171 (transmembrane protein 171)
- PGC (progastricsin)
- B4GALNT3 (beta-1,4-N-acetyl-galactosaminyltransferase 3)
- CA9 (carbonic anhydrase 9)
- COL2A1 (collagen type II alpha 1 chain)
- CA2 (carbonic anhydrase 2)
- BAIAP2L1 (BAR/IMD domain containing adaptor protein 2 like 1)
- CCKAR (cholecystokinin A receptor)
- SLC5A5 (solute carrier family 5 member 5)
- LIPF (lipase F, gastric type)
- MECOM (MDS1 and EVI1 complex locus)
